# PFDN2

Organism: Homo sapiens
Source: Harmonizome dataset Pathway Commons Protein-Protein Interactions
Set type: interacting protein
Association: protein-protein associations from low-throughput or high-throughput protein-protein interaction data
Measurement: association by data aggregation

prefoldin subunit 2. This gene encodes a member of the prefoldin beta subunit family. The encoded protein is one of six subunits of prefoldin, a molecular chaperone complex that binds and stabilizes newly synthesized polypeptides, thereby allowing them to fold correctly. The complex, consisting of two alpha and four beta subunits, forms a double beta barrel assembly with six protruding coiled-coils. [provided by RefSeq, Jul 2008] (NCBI Entrez Gene Database, 5202)

Genes (1174):
ABCA1, ABCA9, ABCB1, ABCE1, ABRA, ACACA, ACACB, ACADM, ACAT1, ACO2, ACP1, ACSM3, ACTA2, ACTB, ACTC1, ACTR2, ACTR3, ADAMTS20, ADAMTSL4, ADH5, ADISSP, ADNP, AGFG1, AGK, AGPAT1,
AHNAK, AHNAK2, AIFM2, AIMP2, AIP, AJAP1, AK2, AKR7A2, ALB, ALDH18A1, ALDOA, ALPK3, ALYREF, ANGPT2, ANKAR, ANKHD1, ANKLE2, ANKRD17, ANKRD28, ANKRD44, ANKRD52, ANLN, ANP32B, ANXA1, ANXA2,
AP2B1, AP2M1, AP2S1, AP4B1, APOE, APRT, ARCN1, ARF5, ARF6, ARFGAP1, ARG1, ARID4A, ARID4B, ARID5B, ARL2, ARPC4, ASNS, ASPH, ATAD3A, ATM, ATP1A1, ATP5F1A, ATP5F1B, ATP5F1C, ATP5ME,
ATP5PO, ATP6V1D, ATP6V1G2, ATXN2L, BAHCC1, BBX, BCL11A, BCL11B, BEND3, BICRA, BLVRB, BOLA2, BPNT1, BPTF, BRD10, BRMS1, BRMS1L, BRWD1, BSG, BUB1, BUB3, BYSL, C2CD5, C4A, CAB39,
CACNA1G, CACYBP, CAD, CALB1, CALCOCO2, CALD1, CALM1, CALU, CAPN1, CAPNS1, CAPRIN1, CAPZA1, CAPZB, CAVIN3, CBFB, CBL, CBX3, CCAR1, CCDC85B, CCDC85C, CCM2L, CCT2, CCT3, CCT4, CCT5,
CCT6A, CCT7, CCT8, CD2AP, CDC26, CDC37, CDC42EP1, CDC73, CDCA2, CDIPT, CDK1, CDK2AP1, CDK5RAP2, CDV3, CDYL, CENPV, CEP170, CEP290, CEP55, CFAP91, CFL1, CHAF1B, CHCHD3, CHCHD4, CHD3,
CHD4, CHMP2A, CHMP4B, CIRBP, CKAP4, CKB, CKM, CKMT1A, CLEC11A, CLIC1, CLNS1A, CLSTN1, CLTA, CLTC, CNBP, CNOT1, CNOT10, CNOT11, CNOT4, CNST, CNTN5, CNTNAP2, COASY, COPA, CPLX1,
CPSF2, CPSF7, CRISPLD2, CRKL, CROCC, CSE1L, CSF1, CSMD2, CSNK1A1, CSNK2A1, CSNK2B, CTBP1, CTR9, CTSD, CTSH, CYBA, CYC1, CYP2U1, DACT1, DARS1, DAZAP1, DBN1, DCD, DDAH1, DDOST,
DDX1, DDX17, DDX18, DDX21, DDX24, DDX39B, DDX3X, DDX42, DDX47, DDX5, DDX51, DECR1, DENND3, DENND6B, DHX15, DHX16, DHX30, DHX58, DIAPH1, DIMT1, DIP2B, DIRAS2, DNAAF10, DNAH8, DNAJA1,
DNAJA2, DNAJB12, DNAJC7, DNM1, DNM2, DNMT1, DNTTIP1, DPCD, DPM1, DPYSL2, DRC4, DRG1, DSC1, DSG1, DSP, DTD1, DUSP15, DYNC1H1, DYNC1LI1, DYNLL1, DYNLRB1, EBNA1BP2, ECH1, EDC4, EEF1A1,
EEF1AKMT3, EEF1B2, EEF1D, EEF1E1, EEF2, EFTUD2, EHHADH, EHMT2, EIF1B, EIF2S1, EIF3A, EIF3B, EIF3C, EIF3D, EIF3E, EIF3I, EIF3K, EIF3L, EIF4A1, EIF4A3, EIF4E, EIF4G1, EIF4G2, EIF4H, EIF5A,
EIF6, ELAVL1, ELFN1, ELOB, ELOC, ELP1, EMD, EMSY, ENO1, ENO3, EP400, EPC1, EPRS1, EPS15L1, ERBIN, ERC2, ERLIN1, ERP44, ESD, ESYT1, ETF1, ETV3, ETV6, EXOC1, EXOC4,
EXOSC1, FAF2, FAM117B, FANCM, FAR1, FARSB, FASN, FASTKD1, FBL, FBLN1, FBXO2, FERMT3, FH, FKBP4, FKBP6, FLG2, FLNA, FLNB, FLNC, FN1, FOSL2, FOXC2, FRMD6, FRMPD4, FSCN1,
FUBP1, FUBP3, FUS, FYCO1, FZD10, FZR1, G3BP1, GABRR1, GALK1, GANAB, GAPDH, GART, GATAD1, GATAD2A, GATAD2B, GCN1, GDI1, GDI2, GEMIN2, GEMIN4, GEMIN5, GFPT1, GLRX3, GNAI1, GNAI3,
GNB1L, GNB2, GNB5, GOLGA7, GP1BB, GPC4, GPR158, GRB10, GRB2, GSE1, GSK3B, GSTK1, GSTM1, GSTP1, GTF2B, GTF2F2, GTF3C4, GUK1, H1-1, H1-10, H1-4, H1-5, H2AC4, H2AZ1, H2BC13,
H2BC14, H3-3A, H3-4, H4C6, HADHA, HADHB, HBA2, HBE1, HBG1, HBG2, HBZ, HCFC2, HDAC1, HDAC2, HDIP1, HEATR1, HIP1, HIP1R, HIRA, HIRIP3, HK1, HK2, HMG20A, HMG20B, HMGA1,
HMGB1, HMGB2, HNRNPA0, HNRNPA1, HNRNPA2B1, HNRNPA3, HNRNPAB, HNRNPC, HNRNPD, HNRNPDL, HNRNPF, HNRNPH1, HNRNPH3, HNRNPK, HNRNPL, HNRNPM, HNRNPR, HNRNPU, HOXA10, HOXB5, HP1BP3, HRNR, HSD17B10, HSD17B4, HSP90AA1,
HSP90AB1, HSPA1B, HSPA4, HSPA5, HSPA6, HSPA8, HSPA9, HSPB1, HSPD1, HSPE1, IARS1, ICAM1, IDH2, IGBP1, IGF2BP1, IGF2BP2, IGF2R, IGHG1, IKBKE, IKZF1, IKZF2, IL16, IL1B, ILF3, IMMT,
ING1, ING2, INPPL1, INSM1, IPO5, IPO7, IQCB1, IQGAP1, IQGAP3, IST1, ITGA11, ITGA4, ITGA5, ITGAL, ITGB1, ITSN2, JUN, JUP, KALRN, KANK2, KARS1, KCNG3, KDM1A, KDM5A, KHSRP,
KIAA0319, KIDINS220, KIF12, KIF18A, KIF20B, KIF2C, KLF10, KMT2A, KNTC1, KPNA1, KPNA2, KPNA3, KPNA4, KPNA6, KPNB1, KRT1, KRT10, KRT16, KRT18, KRT19, KRT2, KRT6A, KRT8, KRT9, LARP1,
LARS1, LBX2, LCN12, LDHA, LDHAL6A, LDHB, LEO1, LGALS1, LGALS7B, LIMS1, LMNA, LMNB1, LMTK2, LONP1, LOX, LPCAT2, LRP1B, LRPPRC, LRRC59, LSM3, LTN1, LUZP1, LYPLA1, LYPLA2, MACF1,
MACROD1, MACROH2A1, MAG, MAGEB10, MAGI1, MAIP1, MAP1A, MAP1B, MAP3K1, MAP3K3, MAP3K5, MAP3K7, MAP4, MAP7D1, MAPK1, MAPK7, MAPRE1, MARS1, MAST4, MATN4, MATR3, MAX, MBD2, MBD3, MBNL1,
MCC, MCF2L2, MCM2, MCM3, MCM4, MCM5, MCM6, MCM7, MCTP2, MDH1, MDH2, MDN1, MED12L, MEMO1, MFHAS1, MGST3, MIB1, MIDEAS, MIER1, MIER2, MIER3, MIF, MKI67, MOB4, MRGBP,
MRPL14, MRPL16, MRPL19, MRPL39, MRPL43, MRPS23, MRTFA, MRTO4, MSN, MSR1, MTA1, MTA2, MTA3, MTHFD1, MTREX, MTRF1, MUC3A, MUC5AC, MYBBP1A, MYC, MYH10, MYH9, MYL4, MYO18A, MYO1C,
MYO1D, NAA15, NAA38, NACA, NAIP, NAP1L1, NAPA, NAT10, NAV3, NCOR1, NCOR2, NDUFA2, NDUFS1, NDUFS3, NEDD1, NEFM, NFIL3, NME2, NME2P1, NOMO2, NONO, NOP56, NPC1L1, NPM1, NPR1,
NPTX2, NQO1, NRDC, NSUN2, NTPCR, NUCLEOLIN, NUDC, NUDT21, NUDT3, NUP155, NUP188, NUP205, NUP210, NUP214, NUP50, NUP93, NUP98, OBSCN, OPHN1, OSBP, OTUD4, OXCT1, P4HB, PABPC1, PABPC4,
PADI2, PAF1, PAFAH1B1, PAFAH1B3, PALD1, PAN2, PAN3, PARP1, PCBP1, PCBP2, PCM1, PCMT1, PCP4, PCP4L1, PDCD10, PDCD6, PDCD6IP, PDHA1, PDHA2, PDLIM4, PDRG1, PDS5B, PEA15, PEBP1, PES1,
PFDN1, PFDN4, PFDN5, PFDN6, PFKL, PFKP, PFN1, PGAM1, PGAM5, PGD, PGK1, PHB1, PHB2, PHF12, PHF20, PHF21A, PHF5A, PHF6, PHGDH, PI4KA, PICALM, PIH1D1, PIK3R2, PIN1, PINX1,
PITX2, PKM, PLA2G4A, PLEC, PLEKHH1, PLK1, PLOD2, PML, PMVK, PNP, POLG, POLR2E, POLR3A, POP4, PPA1, PPA2, PPFIA1, PPIA, PPID, PPIH, PPIL1, PPIP5K2, PPME1, PPP1CA, PPP1CB,
PPP1CC, PPP1R10, PPP1R11, PPP1R13B, PPP1R13L, PPP1R18, PPP1R2, PPP1R7, PPP1R8, PPP1R9A, PPP1R9B, PPP2CB, PPP2R1A, PPP2R1B, PPP2R2A, PPP2R3B, PPP2R5C, PPP2R5D, PPP2R5E, PPP3CB, PPP3R1, PPP6C, PPP6R1, PPP6R2, PPT1,
PRDX1, PRDX2, PRDX3, PRDX6, PREX2, PRG4, PRKAB1, PRKAR1B, PRKDC, PRMT1, PRMT5, PRPF3, PRPF8, PRPS1, PRR11, PRR14L, PRRC2A, PRRC2C, PSMA1, PSMA2, PSMA3, PSMA4, PSMA5, PSMA6, PSMA7,
PSMB1, PSMB2, PSMB3, PSMB5, PSMB6, PSMB7, PSMC1, PSMC5, PSMC6, PSMD11, PSMD12, PSMD13, PSMD2, PSMD9, PSME3, PTBP1, PTGES3, PTPN11, PTPN23, PUM1, PWWP2A, PYCR1, QARS, QDPR, QKI,
QPCTL, RAB10, RAB11FIP5, RAB14, RAB1A, RAB35, RAB3C, RAB5C, RABGGTA, RAC2, RACK1, RAD50, RAG1, RALGAPA1, RALY, RAN, RANBP1, RAP1B, RARS1, RAVER1, RB1, RBBP4, RBBP7, RBFA, RBFOX2,
RBM10, RBM14, RBM3, RBM39, RBM4, RBMX, RCC2, RCN2, RCOR1, RCOR2, RCOR3, RERE, RFC4, RFX7, RIF1, RIMS2, RNH1, RPA1, RPA2, RPAP3, RPL10, RPL10A, RPL11, RPL12, RPL13,
RPL14, RPL15, RPL17, RPL18, RPL18A, RPL19, RPL22, RPL23, RPL23A, RPL26, RPL26L1, RPL27A, RPL28, RPL30, RPL31, RPL32, RPL35, RPL36, RPL38, RPL4, RPL5, RPL6, RPL7, RPL7A, RPL8,
RPLP0, RPN1, RPP30, RPRD2, RPS10, RPS11, RPS13, RPS14, RPS15A, RPS16, RPS18, RPS19, RPS2, RPS20, RPS21, RPS23, RPS25, RPS26, RPS27, RPS27L, RPS28, RPS3, RPS3A, RPS4X, RPS5,
RPS6, RPS8, RPS9, RPSA, RRAS2, RRBP1, RREB1, RRM1, RRP1B, RSL1D1, RUNX1, RUNX2, RUVBL1, RUVBL2, S100A7, S100A8, SACS, SAMD9L, SAP130, SAP30, SAP30L, SAR1B, SART3, SBNO2, SCAP,
SCRIB, SDCBP, SDF4, SDHA, SDHB, SEC11C, SEC16A, SEC24C, SEC31A, SEC61B, SEPTIN7, SERPINH1, SETX, SF1, SF3B3, SFPQ, SGO1, SGO2, SGPL1, SH3BGRL2, SH3GLB2, SH3RF1, SHANK2, SHE, SHOC2,
SIKE1, SIN3A, SIN3B, SINHCAF, SIPA1L3, SKP1, SLC25A10, SLC25A3, SLC25A5, SLC2A1, SLC5A3, SLIRP, SLMAP, SMARCA4, SMARCA5, SMC6, SMN2, SMTN, SMYD4, SNCA, SND1, SNRNP200, SNRNP40, SNRNP70, SNRPA1,
SNRPD1, SNRPD2, SNRPF, SNU13, SNX19, SNX3, SPATA24, SPATA31H1, SPTBN1, SQOR, SRI, SRM, SRP14, SRP9, SRSF1, SRSF6, SRSF9, SSRP1, ST6GALNAC6, STAP1, STAT5B, STIP1, STMN1, STOM, STON2,
STRIP1, STRN, STRN3, STRN4, STXBP1, SUCLG1, SUCLG2, SUDS3, SUGT1, SVOPL, SYK, SYN2, SYNCRIP, SYNE1, TAF2, TAGLN2, TARDBP, TARS1, TBC1D15, TBCD, TBL1XR1, TBL2, TCERG1, TCP1, TDG,
TENM2, TEX2, TFAM, TFRC, THBS1, TIA1, TIAL1, TIMM50, TLN1, TMEM131L, TMPO, TMPRSS11A, TNFRSF14, TNFRSF18, TNPO1, TNR, TNRC18, TNS2, TOMM34, TOP1, TOP2A, TOX4, TP53BP2, TPD52L2, TPH1,
TPI1, TPP1, TPR, TPRN, TRABD2A, TRAK1, TRAP1, TRERF1, TRIM21, TRIM28, TRMT61A, TRPM1, TRRAP, TTC1, TTC9C, TTF2, TTLL12, TUBA1A, TUBA1B, TUBA1C, TUBA3E, TUBA4A, TUBA4B, TUBB, TUBB2A,
TUBB3, TUBB4B, TUBB6, TUBB8, TUBG1, TUFM, TWF2, TXN, TYMS, U2AF2, UBA1, UBA52, UBAP2L, UBC, UBD, UBE2K, UBE2M, UBE2V1, UBE3B, UBL5, UBQLN2, UBTF, UCHL1, UCK2, UPF1,
UQCRFS1, URI1, USP10, USP19, USP36, USP48, UTP18, UXT, VAMP2, VAMP8, VARS1, VASP, VBP1, VCAM1, VCL, VCP, VDAC1, VDAC2, VDAC3, VHL, VIM, VPS35, VTA1, WDFY3, WDR36,
WDR5, WDR82, WIPF1, WRAP73, WSB2, XKRX, XPO5, XPOT, XRCC5, XRCC6, XYLT1, YAF2, YARS1, YBX1, YES1, YLPM1, YTHDF2, YWHAB, YWHAE, YWHAG, YWHAZ, ZBTB18, ZBTB2, ZBTB40, ZC3H18,
ZC3H7B, ZFHX3, ZFYVE9, ZMYM2, ZMYM3, ZMYND8, ZNF106, ZNF217, ZNF354B, ZNF512B, ZNF516, ZNF521, ZNF541, ZNF586, ZNF592, ZNF609, ZNF687, ZNF703, ZNF740, ZNF827, ZNG1B, ZNHIT2, ZYX, ZZEF1

Link: http://www.ncbi.nlm.nih.gov/gene/5202
